Organism: Aspergillus nidulans FGSC A4
Source: Gene Ontology annotations
Aspect: molecular function
Evidence codes: IBA biological aspect of ancestor; IEA electronic annotation

Genes annotated directly (3):
- ANIA_04804 (uncharacterized protein): enables, IEA
- ANIA_08701 (Mtc5p): enables, IBA
- ANIA_09413 (protein byrA): enables, IBA

Further genes annotated to more specific terms (4):
sfaD pbsA ANIA_04926 ANIA_03815

GO term: signaling adaptor activity
The binding activity of a molecule that brings together two or more molecules in a signaling pathway, permitting those molecules to function in a coordinated way. Adaptor molecules themselves do not have catalytic activity.
Identifier: GO:0035591
Synonyms: signaling protein recruiting activity; signalling adaptor activity
Parent terms: is a protein-macromolecule adaptor activity
Child terms with annotated genes: MAP kinase scaffold activity (3); signaling receptor complex adaptor activity (1)
